# neural tube closure (GO:0001843)

Organism: Rattus norvegicus
Source: miEAA, GO Annotations indirect mature

microRNAs (16):
- rno-miR-1-3p
- rno-miR-133a-5p
- rno-miR-141-3p
- rno-miR-145-5p
- rno-miR-146a-5p
- rno-miR-192-5p
- rno-miR-200a-3p
- rno-miR-200b-3p
- rno-miR-200c-3p
- rno-miR-203a-3p
- rno-miR-206-3p
- rno-miR-21-5p
- rno-miR-215
- rno-miR-351-3p
- rno-miR-429
- rno-miR-9a-5p
